GO term: chloride transmembrane transporter activity
Species: Xenopus tropicalis
Database: Gene Ontology annotations
Description: Enables the transfer of chloride ions from one side of a membrane to the other.
Identifier: GO:0015108
Synonyms: chloride ion transmembrane transporter activity
Parent terms: is a monoatomic anion transmembrane transporter activity
Child terms with annotated genes: chloride channel activity (45); chloride:monoatomic cation symporter activity (29); chloride:proton antiporter activity (2); chloride:bicarbonate antiporter activity (12)
Aspect: molecular function
Evidence codes: IBA biological aspect of ancestor; IEA electronic annotation

Genes annotated directly (1):
- slc26a10 (solute carrier family 26 member 10): enables, IBA

Genes annotated directly: enables, IEA (10):
- clcn4 (chloride channel, voltage-sensitive 4)
- clcn3 (chloride channel, voltage-sensitive 3)
- clcn7 (chloride channel, voltage-sensitive 7)
- clcn6 (chloride channel, voltage-sensitive 6)
- clcn5 (chloride channel, voltage-sensitive 5)
- XB22062446 (chloride channel protein D-Like)
- clcn2 (chloride voltage-gated channel 2)
- clcnkb (chloride channel, voltage-sensitive Kb)
- clcnka (chloride channel protein ClC-Ka)
- clcn1 (chloride channel, voltage-sensitive 1)

Further genes annotated to more specific terms (76):
ano1, ano2, best1, best2, best3, best4, cftr, clca1, clca1.2, clca1.3, clca2, clca4, clcc1, gabra1, gabrb1, gabrb2, gabrb3, gabrg2, gabrp, glra1, glra2, glra3, glrb, LOC100487926, LOC100488828,
LOC100496398, LOC100498108, LOC101732756, LOC105947015, LOC116412401, lyl1, mfsd8, pacc1, slc12a1, slc12a2, slc12a3, slc12a3l, slc12a4, slc12a5, slc12a6, slc12a8, slc12a9, slc17a7, slc18a1, slc18a1.3, slc18a1.4, slc18a1.5, slc18a1.7, slc18a1.8, slc18a2,
slc26a1, slc26a2, slc26a2.2, slc26a3, slc26a3.2, slc26a4.3, slc26a4l, slc26a5, slc26a6, slc26a7, slc4a9, slc6a1, slc6a11, slc6a12, slc6a2, slc6a3, slc6a4, slc6a6, slc6a8, slc6a8l, tmc4, ttyh1, ttyh2, ttyh3, XB5799637,
XB5944457
